# SLC13A5

Organism: Homo sapiens
Source: miEAA, NPInter mature

microRNAs (29):
- hsa-miR-3139
- hsa-miR-520a-3p
- hsa-miR-497-3p
- hsa-miR-16-1-3p
- hsa-miR-708-3p
- hsa-miR-2278
- hsa-miR-3151-5p
- hsa-miR-1248
- hsa-miR-875-3p
- hsa-miR-765
- hsa-miR-195-3p
- hsa-miR-1252-5p
- hsa-miR-145-3p
- hsa-miR-1236-3p
- hsa-miR-182-3p
- hsa-miR-4308
- hsa-miR-665
- hsa-miR-15b-3p
- hsa-miR-15a-3p
- hsa-miR-625-3p
- hsa-miR-1976
- hsa-miR-525-3p
- hsa-miR-3163
- hsa-miR-3183
- hsa-miR-28-3p
- hsa-miR-10b-3p
- hsa-miR-874-3p
- hsa-miR-424-3p
- hsa-miR-3148
